Organism: Danio rerio
Source: Alliance of Genome Resources disease annotations
Evidence codes: IEA electronic annotation

Associated genes (1):
- snapin (SNAP associated protein): implicated via orthology, IEA based on SNAPIN (Hsa)

Disease: neurodevelopmental disorder with structural brain abnormalities and craniofacial abnormalities
A congenital nervous system abnormality characterized by ventriculomegaly, cerebellar hypoplasia, corpus callosum agenesis, abnormal head size, and abnormal craniofacial and skeletal defects including bilateral clubfeet that has material basis in homozygous mutation in the SNAPIN gene on chromosome 1q21.
Identifier: DOID:0070714
Synonyms: NEDBAC
Parent terms: is a autosomal recessive disease; is a congenital nervous system abnormality
